# Sfxn5

Organism: Mus musculus
Source: miEAA, miRTarBase mature

microRNAs (3):
mmu-miR-24-3p, mmu-miR-362-5p, mmu-miR-425-5p
